GO term: 1-alkenylglycerophosphoethanolamine O-acyltransferase activity
Species: Macaca mulatta
Database: Gene Ontology annotations
Description: Catalysis of the reaction: 1-alkenylglycerophosphoethanolamine + acyl-CoA = 1-alkenyl-2-acyl-glycerophosphoethanolamine + CoA.
Identifier: GO:0047166
Parent terms: is a acyltransferase activity, transferring groups other than amino-acyl groups
Aspect: molecular function
Evidence codes: IEA electronic annotation

Genes annotated directly (1):
- LPCAT4 (lysophosphatidylcholine acyltransferase 4): enables, IEA
